Curated Gene Ontology annotations of one organism
Evidence codes: ISS sequence or structural similarity

NADP binding (molecular function, GO:0050661)
- ERG3 (Delta(14)-sterol reductase): enables, ISS

Organism: Septoria lycopersici
